increased duration of Rad52 focus presence during meiotic cell cycle
Schizosaccharomyces pombe, PomBase single-locus phenotype annotations

A cell phenotype in which sites at which the protein Rad52 accumulates remain present for a longer time than normal during the meiotic cell cycle. Normally, Rad52 foci form during prophase I but disappear before metaphase I.

Identifier: FYPO:0007105
Parent terms: is a abnormal cellular physical quality phenotype

Genes whose perturbation gives this phenotype (2):
- skp1 (SCF ubiquitin ligase complex subunit Skp1): skp1-A7 (amino_acid_mutation, Not assayed or wild type, microscopy) PMID:22292001
- fbh1 (DNA helicase I, ubiquitin ligase F-box adaptor Fbh1): fbh1delta (deletion, microscopy) PMID:22292001
